Organism: Homo sapiens
Source: miEAA, GO Annotations indirect mature

microRNAs (25):
- hsa-miR-124-3p
- hsa-miR-16-1-3p
- hsa-miR-18a-5p
- hsa-miR-193b-3p
- hsa-miR-222-5p
- hsa-miR-24-3p
- hsa-miR-26b-5p
- hsa-miR-30a-5p
- hsa-miR-374c-3p
- hsa-miR-4642
- hsa-miR-4720-5p
- hsa-miR-4728-3p
- hsa-miR-4799-3p
- hsa-miR-5002-5p
- hsa-miR-542-3p
- hsa-miR-548u
- hsa-miR-5580-3p
- hsa-miR-5580-5p
- hsa-miR-5588-5p
- hsa-miR-615-3p
- hsa-miR-6866-5p
- hsa-miR-7161-5p
- hsa-miR-7855-5p
- hsa-miR-8087
- hsa-miR-877-5p

microRNA set: PCNA complex (GO:0043626)
